Organism: Homo sapiens
Source: DisGeNET, all sources
Class: Disease or Syndrome

Score 0.3 or more (7):
- SCN9A (sodium voltage-gated channel alpha subunit 9)
- SCN11A (sodium voltage-gated channel alpha subunit 11)
- NTRK1 (neurotrophic receptor tyrosine kinase 1)
- NGF (nerve growth factor)
- SCN10A (sodium voltage-gated channel alpha subunit 10)
- PRDM12 (PR/SET domain 12)
- CLTCL1 (clathrin heavy chain like 1)

Score below 0.1, mostly text-mined (7):
- LIFR (LIF receptor subunit alpha)
- POMC (proopiomelanocortin)
- TAC1 (tachykinin precursor 1)
- TRPA1 (transient receptor potential cation channel subfamily A member 1)
- ARL6IP1 (ARL6 interacting reticulophagy regulator 1)
- WNK1 (WNK lysine deficient protein kinase 1)
- NAA50 (N-alpha-acetyltransferase 50, NatE catalytic subunit)

Disease: Congenital Pain Insensitivity
UMLS: C0002768
